Organism: Homo sapiens
Source: Probes & Drugs

Targets (4):
- CA1 (carbonic anhydrase 1): biochemical pActivity 7.32
- CA12 (carbonic anhydrase 12): biochemical pActivity 7.7
- CA2 (carbonic anhydrase 2): biochemical pActivity 7.67
- CA9 (carbonic anhydrase 9): biochemical pActivity 8.66

Compound: BENZYLSULFAMIDE
